autosomal dominant nonsyndromic deafness 3A
Rattus norvegicus, Alliance of Genome Resources disease annotations

An autosomal dominant nonsyndromic deafness that is characterized by prelingual, high frequency hearing loss and has material basis in mutation in the GJB2 gene on chromosome 13q12.

Identifier: DOID:0110564
Synonyms: autosomal dominant deafness 3A; AUTOSOMAL DOMINANT NONSYNDROMIC HEARING LOSS 3A; DFNA3A
Parent terms: is a autosomal dominant nonsyndromic deafness
Evidence codes: IEA electronic annotation

Associated genes (1):
- Gjb2 (gap junction protein, beta 2): implicated via orthology, IEA based on GJB2 (Hsa)
